RPS6KA6 (ribosomal protein S6 kinase A6)
Homo sapiens, KEA3, STRING library

Content: functional partners from STRING

Associated proteins (597):
A1BG-AS1, ABCB7, ACER3, ACOT9, ACTB, ACTG1, ACTR3B, ADAMTS17, ADCK2, ADGRG4, AFF2, AGO1, AGO2, AGO4, AGTR2, AHCYL2, AIFM1, AKAP14, ALG13, ALK, AMMECR1, AMOT, ANO3, ANOS1, ANXA1,
ANXA10, ANXA11, ANXA13, ANXA2, ANXA3, ANXA4, ANXA5, ANXA6, ANXA7, ANXA8, ANXA8L1, ANXA9, AP2A1, AP2A2, AP2B1, AP2M1, AP2S1, APOOL, ARAF, ARHGAP6, ARHGEF6, ARMCX5, ARSF, ASB11, ASB12,
ASB9, ATF4, ATG4A, ATP11C, ATP1B4, ATP7A, ATRX, BCL2L11, BCLAF3, BCORL1, BMPR1B, BRAF, BRS3, BRSK1, BRSK2, BRWD1, BRWD3, BTBD1, BTBD2, BTBD9, BUB1, C2orf78, CA5B, CACNA1D, CACNA2D1,
CACNA2D4, CACNB3, CACNB4, CACNG3, CACNG4, CACNG5, CACNG7, CACNG8, CASK, CCKAR, CCNB1, CCNB2, CCND1, CD40LG, CDC37, CDC42SE2, CDH8, CDKL5, CDX4, CELSR1, CELSR2, CELSR3, CENPI, CFAP47, CHCHD7,
CHFR, CHIC1, CHM, CHODL, CIAO1, CLCN4, CLDN2, CLTA, CLTC, CNKSR2, COL24A1, COL4A5, COPB2, CPOX, CPXCR1, CREB1, CRELD2, CRKL, CRYBA1, CSNK2A1, CSNK2A2, CSNK2A3, CSNK2B, CSTF2, CTPS2,
CTTNBP2, CUL4B, CXCR6, CXorf58, CYFIP2, CYLC1, CYSLTR1, CYYR1, DACH2, DBR1, DCAF12L1, DCLK2, DCLK3, DCX, DES, DGKK, DIAPH2, DLD, DLG3, DMD, DMTF1, DOK2, DPP6, DRG1, DRP2,
DSCR4, DUSP7, DUSP9, ECEL1, EDA, EDA2R, EFHC2, EIF1AX, EIF4B, EIF4E3, EIF4EBP1, EIF4EBP2, EIF4G2, ELF4, ENOX2, EP300, ESS2, EXOC5, F9, FAAH2, FAM133A, FAM53B, FANCB, FBXL20, FBXO5,
FGD1, FGF13, FGF23, FLNA, FMR1, FOS, FRMD4A, FRMPD4, FUNDC1, FXR1, FXR2, GABRA3, GABRG1, GABRQ, GABRR1, GALNT16, GEMIN8, GK, GLRA1, GLRA2, GLRA3, GMFB, GNA12, GNA13, GOT2,
GPKOW, GPR173, GPR37L1, GREB1, GRIA3, GRIA4, GRID2, GRIN1, GRPR, GSPT2, GUCY2F, H3-3A, H3-3B, H3-4, H3-5, H3-7, H3C1, H3C10, H3C11, H3C12, H3C13, H3C14, H3C15, H3C2, H3C3,
H3C4, H3C6, H3C7, H3C8, HCCS, HDAC4, HDX, HMGN5, HOXC10, HOXC12, HRAS, HSF2BP, HSPA1A, HSPA1B, HSPA1L, HSPH1, HTATSF1, HTR2A, HUWE1, IDNK, IGF2, IGF2BP1, IGF2BP2, IGF2BP3, IGFLR1,
IGSF21, IL1RAPL1, ILKAP, INPP1, INTS6L, IQGAP1, IRS4, ITIH6, JADE3, KCNJ3, KCNN4, KCNRG, KDM5C, KDM6A, KHDC1, KIAA1210, KISS1R, KLHL4, KLK7, KRABD4, KRAS, L1CAM, L3MBTL4, LHFPL1, LMNA,
LMNB1, LMNB2, LMNTD1, LMNTD2, LPAR4, LRIG3, LRRC69, MAGEC3, MAP2K1, MAP2K2, MAP2K7, MAP3K15, MAP4K4, MAP7D3, MAPK1, MAPK11, MAPK12, MAPK13, MAPK14, MAPK15, MAPK3, MAPK4, MAPK6, MAPK7, MAPK8IP2,
MARCHF11, MBNL3, MBP, MBTPS2, MCF2, MCTS1, MDK, MED12L, MED13L, MED14, MED15, MED24, MED27, MED29, MGAT5, MICU2, MID2, MORC4, MOSPD1, MOSPD2, MRPL38, MRPL54, MSL1, MSL2, MSL3,
MTMR8, MTOR, MYC, NAP1L1, NASP, NCALD, NCK1, NCK2, NEK10, NFATC4, NFYA, NHS, NKAP, NKRF, NLGN4X, NLN, NOX1, NPY1R, NRAS, NUP62CL, NXF5, OCRL, OGT, OLFML3, OPHN1,
OR10H1, OR5L2, OR6B1, OR6C6, OR6C65, OR8D2, OSGIN1, OTC, OXR1, PAAF1, PABIR2, PABIR3, PABPC5, PAK3, PBDC1, PCDH11X, PCDH17, PCDH19, PCYT1B, PDK1, PDK3, PDPK1, PFKFB1, PHC1, PHEX,
PHF21A, PHF6, PHIP, PHKA2, PID1, PIGA, PIK3CA, PIK3CD, PIK3R1, PIK3R3, PIN4, PKMYT1, PLA2G4C, PLA2G4E, PLA2G6, PLPPR5, PNPLA4, POF1B, POLA1, POLR1B, POLR1H, POLR3B, POTEE, POTEF, POTEI,
POTEJ, POU3F4, PPP1CA, PPP1CB, PPP1CC, PPP1R3A, PPP1R3B, PPP1R3C, PPP1R3D, PPP1R3E, PPP2CA, PPP2R1B, PPP2R3A, PPP2R3B, PQBP1, PRCC, PRKDC, PRMT6, PROX1, PRPS1, PRRG3, PSMD10, PTEN, PTPN5, PTPRA,
PTPRR, PUDP, PYGB, PYGL, PYGM, RAB12, RAB19, RAB5A, RAB5B, RAB5C, RAB8A, RAB8B, RAB9A, RAB9B, RADX, RAF1, RANBP3, RAP2C, RASA2, RASA3, RASGEF1B, RASGRP2, RASL11A, RASSF1, RBBP7,
RBM41, REM1, REPS2, RHEB, RIBC2, RICTOR, RLIM, RNF144B, ROS1, RPGR, RPL10A, RPL12, RPL18, RPL22L1, RPL23A, RPL28, RPL29, RPL34, RPL35, RPL36, RPL36A, RPL37, RPL37A, RPL39, RPL6,
RPL8, RPL9, RPLP1, RPLP2, RPS10, RPS14, RPS16, RPS5, RPS6, RPS6KA1, RPS6KA2, RPS6KA3, RPS6KA4, RPS6KA5, RPS6KC1, RPS8, RPTOR, RRAGB, RRAS2, RUBCN, RUFY1, RUFY2, RUFY3, RUNDC3A, RUNDC3B,
RYR3, S100A3, S100B, S100P, SATL1, SCML2, SERPINI1, SH3BGRL, SH3GL2, SIX2, SLC16A2, SLC25A14, SLC25A43, SLC9A1, SLC9A7, SMARCA1, SMARCA2, SMARCE1, SMC2, SMC4, SMC5, SMG1, SNX12, SNX27, SNX29,
SOS1, SOX14, SOX21, SPG11, SPIN3, SPMIP8, SPRED2, SSX3, ST8SIA3, STEEP1, SULF1, SYNRG, SYTL4, SYTL5, TAB3, TBC1D7, TBC1D8B, TBL1X, TENM1, TENT5D, TEX11, THOC2, TLCD3A, TLK2, TMEM150A,
TMEM87B, TP53, TRAPPC2, TRMT2B, TRPC5, TSC1, TSC2, TSPAN7, TSPYL2, TSSC4, TTBK2, TUBGCP3, TWF2, TXLNG, UBAC1, UBE2A, UBE2I, UBOX5, UCK2, UNC79, UPF3B, UPRT, USP9X, UTP14A, VIM,
VPS26C, WBP2, WBP2NL, WDR44, WDR7, WWC3, XIAP, YBX1, YIPF6, YPEL2, ZC4H2, ZDHHC15, ZDHHC9, ZFX, ZMAT4, ZNF157, ZNF280C, ZNF302, ZNF41, ZNF630, ZNF711, ZRSR2
